Organism: Sus scrofa
Source: Gene Ontology annotations
Aspect: molecular function
Evidence codes: IBA biological aspect of ancestor

Genes annotated directly (1):
- CWF19L1 (CWF19 like cell cycle control factor 1): enables, IBA

GO term: RNA lariat debranching enzyme activator activity
Binds to and increases the activity of an RNA lariat debranching enzyme.
Identifier: GO:0061632
Parent terms: is a ribonuclease activator activity
